Gene set: SKMEL5
Species: Homo sapiens
Database: Harmonizome dataset BioGPS Cell Line Gene Expression Profiles
Description: Human caucasian skin melanoma cell line; established from a 24 year old Caucasian female. Derived from: axillary node. (BRENDA Tissue and Enzyme Source Ontology, BTO_0002134)
Set type: cell line
Association: gene-cell line associations by differential expression of gene across cell lines
Measurement: gene expression by microarray

High expression (891):
GDPD5, TCN1, CACNA1H, ATP6V0A4, OLIG2, TYR, SYNJ1, IL1RAP, RAB6B, SPRR2B, GPR143, CPVL, RHCG, ADCY2, HTN3, AP5Z1, C21orf91, SEPTIN4, GHR, CNTN1, IGHMBP2, FGF14, SLCO5A1, PPARGC1A, RAB38,
NCALD, OSGIN1, OCA2, PCLO, ASB4, FBLN5, SCGB1D2, BPHL, TOM1, SLC45A2, FGF4, ST7, TMEM255A, MERTK, SLC6A15, HTN1, PLP1, IL6R, ZFYVE26, MED9, TRIM45, RGS20, HSD17B14, GPC5, CDH12,
HAS2, TMEM94, GRAMD1B, GYG2, HPS5, ST3GAL6, MCOLN1, RNF144A, PLD1, GBA1LP, MAD2L1BP, HUS1, TMCC2, CTTN, TMC6, KIAA0319L, PARN, HS1BP3, ENTPD6, PRKAR1A, CREM, ATP6V1C1, PLEKHF2, LARGE1, SCAMP3,
TBC1D16, HADHA, PARP8, TNFAIP3, WBP2, BIN3, NNT, APC, SNCA, MPV17, ZNF394, LYSET, DVL2, WIPI1, GORASP1, TMEM147, GPHN, AFG3L2, EIF4A3, PAM, SLC19A2, P2RX4, PTRH2, CLCN7, ATP6V1H,
CEP68, CDS2, ANKRD6, TDRD7, LY6E, OSBPL10, G3BP2, ATOX1, TRAPPC9, DYNC1LI2, RAB29, SPCS1, RBM48, MINAR1, SLC1A4, TMBIM4, OXLD1, CDC16, QPCT, PCGF1, PKD1L1-AS1, POGLUT1, TMEM268, RNF139, SSH1,
SMPDL3A, HPS4, HOXD1, SERPINF1, PRICKLE3, WFDC1, WDR25, NT5DC3, TMEM140, PI15, LUZP4, H3C6, CRYL1, SMUG1, CHN2, SEMA5A, CA8, CST1, EDNRB, NSG1, SLC5A4, AMDHD2, TRPV2, NME5, PODXL2,
SLC16A6, PTDSS2, MAGEL2, LRP4, ALX1, SLC17A7, DCT, MLANA, RNF121, MAT1A, GAGE1, ST6GALNAC2, PDK4, ADCY1, RFPL2, ABHD14A, DTNB, PLEKHB1, SLC26A4, PPM1H, MKRN1, NPLOC4, CTNS, MRPL35, SGSH,
LGALS3BP, TYW2, ABCA8, FAM53B, ZFYVE16, SYNGR1, MINDY1, RAB5B, VGF, SERPINI1, TMEM53, CYB5R1, CNPY2, CTSZ, ABCA5, DERA, CBX4, FASTKD4, FAM222B, TMED10, WASHC5, TMED3, SAMM50, ATP11A, LRPAP1,
SUCLG1, RNFT1, IFT81, INPP4B, METTL9, UBB, EXOSC4, GJB1, RXYLT1, TYRO3, GSTO1, PLEKHA5, RNMT, ADIPOR1, ASAH1, INPP5F, STX7, UBR5, TBC1D22A, BTD, INPPL1, IGBP1, BFAR, PYGB, SMG8,
ATP6V1G1, MITF, GRAMD4, AGA, TBL2, MRPL44, SRRD, TIMP2, NCOA2, DSTYK, CDK2, ACSL1, NARS2, GNPTAB, RNF13, MYO9B, BBS9, CARD14, TYRP1, ITGA7, CADPS2, SLC23A2, ABCB4, SULT1C2, TESK2,
KIR2DS1, MATK, TIMM50, CEACAM1, DYNC1I1, DNASE1L3, BCAN, GEMIN8, SNPH, TTLL7, COL9A1, CYB5R2, CLDN14, PNPLA3, ICOS, ZNF280A, FARP2, DLL3, TPPP, PLXNC1, CST2, NR4A3, IL12RB2, BAHCC1, KCNN2,
CA14, CD96, ENTPD1, ZNF557, MTNAP1, AHCYL2, MAP7, GPR137B, TAPBPL, TECPR2, SACM1L, GPR161, LPAR6, SHTN1, PARVB, CAST, CTSF, STK11, DBNDD1, RPL30, SPRY1, ACSL3, HEXB, SLC31A1, EPHA7,
GAD1, PEX11B, GAA, DECR1, PRKD3, SDF2L1, FABP7, SLC11A2, MYO10, STOM, SLC67A1, FAM168A, SPR, WWP1, SLC61A1, UBL3, P4HB, BCL2L13, GRINA, RNPEPL1, RIPK4, VPS41, PABPC3, HMG20B, PILRB,
ARFGEF2, BAZ2B, BUD23, VPS8, RB1CC1, TEX264, PI4KB, ZNF706, FYCO1, TRIM62, EXOC7, CDK5RAP2, AMBN, RANBP10, SLC25A13, NECAB3, MDH1, WDR91, CEBPD, ACOX1, NAV2, ZER1, APPBP2, POU4F3, NRBF2,
GREB1, S100A1, THADA, SDCBP, PMP2, NAGA, ABCC4, CEMIP2, KIF16B, SLC38A10, BEX4, GDF11, SCLY, ERP29, PDLIM3, HADHB, BFSP1, HSPA6, ACACB, LZTS1, RAB17, OGDHL, MYLIP, C2, SERPINA3,
ABCC2, P2RX7, NADSYN1, CAPN3, FAM50B, PLA1A, CHL1, GMPR, COLGALT2, HDHD3, PLAAT1, CPN1, A2M, MGP, SLC8A1, ITGA9, CHIA, OPRL1, FYB1, HBP1, TDRD3, SLC38A12, FIS1, ABHD17B, HTRA2,
PRUNE2, MFAP3L, DNAJC12, BCAP29, PEPD, MFSD12, MREG, FAAP100, FASTKD2, WIPI2, NAP1L4, ATP6V0C, ABHD6, BBS4, PBXIP1, ATP8B2, PEBP1, RETSAT, SPATS2, UBE2Q1, GPRC5B, SWAP70, CLN5, FOS, ATP1A1,
CRELD2, TMEM260, HERC1, PREP, CTSA, RPS6KC1, FADD, FCGR2C, ABCA4, KCNS3, MIF, FBXL7, DNAJB9, E2F3, SDF2, TPP1, MIPEP, INTS3, WARS1, RNF14, MYEF2, ARPC1B, DNAAF5, SMS, ZNF106,
NEDD4L, ATP6V0A1, PTTG1IP, BTN3A2, RETREG1, RPS16, USP6NL, LOC257152, SLC39A1, TIGAR, TCTN3, SPSB1, BACE2, PMEL, POR, SURF1, MIA, ATG2B, SEPTIN9, UPP1, PCSK1N, THTPA, C5orf22, CD302, ZDHHC11,
DUSP10, CBX8, PACSIN2, SLC35F6, TCFL5, KCNAB2, NALF2, ZNF277, MECP2, ARNT2, MELTF, THEMIS2, CITED1, MAGEC2, EPHA4, HSPBAP1, BEST1, SOX10, TNFRSF14, RASGRP3, ROPN1B, RLBP1, SLC27A3, ITPKB, CDK18,
BCAS3, RXRG, ETNK2, PLOD3, L1CAM, NAT9, CDH19, PIR, TRMT1L, G6PC3, GALNT3, CERT1, SLC26A2, CREBL2, BORCS6, LUM, MUL1, FRMD4B, TRIM38, RAP2B, SKIC8, ZFTRAF1, OR7E156P, FBXO7, UQCRB,
HEY2, MAP2K5, FGF13, EIF3D, ERC1, AMBRA1, PIKFYVE, SLC39A6, GPNMB, DAB2, MAFF, USP32, FASN, CDK5, ETV4, SLC33A1, SCD, RRAGD, POLB, GPS1, TMEM214, HEMK1, EFCAB6, PTP4A1, DHCR7,
ZSCAN2, PPP2R5A, SRSF8, COMMD9, YTHDF3, B3GAT3, MYO5A, SASH1, NUDT9, GALNT11, ATP6AP1, SLC16A4, HYAL2, ZNF322P1, GM2A, TBC1D4, HDDC2, SPP1, MYO1D, MIEF1, PDE9A, DUSP3, SS18L1, SCARB1, STATH,
IRF2, GAB2, UPK3A, BAMBI, HIPK2, GALNT2, RAB27A, SLC35D2, FANCF, PPFIBP2, IL13RA2, WHRN, GAGE3, ARHGEF26, SORBS1, APOD, PTPRZ1, SFT2D2, IRF4, NAA11, RASSF2, HBE1, HPGD, FAM234B, APOC2,
ENTREP1, BCL2A1, LMTK1, MPPED2, ST3GAL4, GPR37, CLCN5, PPFIA1, NR1H4, PRRC2B, EGFL7, ZNHIT1, MRPL12, ENOX1, IDH1, AUP1, CD36, GATAD1, IP6K1, ASPSCR1, ZNF12, JMJD6, TMEM168, IMMT, MICAL3,
NPAS2, RIPK1, PCTP, TAB1, ALAS1, SNX10, AMACR, PTCD1, ZDHHC24, BNC2, CA5BP1, CYB561D2, ECM1, EPS8, ACO2, GZMM, IQCE, NEU1, PNPLA4, PSEN2, LRCH3, COX6C, KIN, SLC25A4, APEH,
NBL1, PLSCR1, MRPL34, ADPRM, LYST, EIF3E, CHD1, STXBP1, GTF2H1, SSR1, DMXL2, DEXI, SNX27, FCGR2A, LGALS3, ANKRD28, GPM6B, IVNS1ABP, RANBP17, TFAP2A, CST4, ST8SIA1, GAS2, ITM2A, MICAL1,
ARRB1, MAGEC1, HLA-DPA1, MMP17, CYP27A1, INSM1, FAM174B, B3GAT1, DCN, MAGEA12, DKFZP586I1420, MANSC1, ZNF623, GRIK2, HLA-DMA, MMP8, GGA2, ARAP1, NAA38, RPL37, CTSL, CHKA, TRIM32, NPAT, SLC12A9,
MAN2C1, SPP2, RETREG3, HRK, GGCX, ST6GAL1, IRS2, NBEA, OR7C1, LMF2, CHMP1B, SCAMP4, PIGH, LIMK2, LAPTM4B, PDXDC1, MTDH, EVL, GYPC, SEMA6A, RHOQ, MED15, MLX, PIP4K2A, SIRPA,
PYGL, TM9SF2, SYT17, ERCC1, FAM174C, HSPA8, RTN2, SPRY2, EMC3, TNKS2, DHX40, CAMK2B, NPC2, EDEM2, OR7E37P, RNF19B, LCN1, ING3, FRMPD1, OGDH, TERF1, ATM, LTBR, USP36, FZD9,
EIF4ENIF1, TSG101, KAT2B, SDC3, MAPKBP1, MRPS28, ST3GAL1, NLGN1, XYLT1, DLK1, CRELD1, LBP, EPHA3, ZNF536, RTP4, PDK3, GAS7, NTS, ATP7B, DEPTOR, GABRB3, GSTM4, KLHL22, ARFGEF1, PSAP,
CILK1, HEY1, SGSM3, YIPF3, PROS1, TARBP2, PRPSAP1, TRAPPC6A, PRAME, VPS72, UGCG, RPS27, ADGRE3, RUSF1, TAP2, HAX1, TRAF3IP2, RETREG2, TRMO, MEGF9, QDPR, RBBP5, GOLPH3, PIWIL2, ZMAT3,
PREB, NR1H2, IFT140, LMBRD1, NAPA, TMLHE, GSTK1, RAB7A, PPM1F, ZMYND10, GSTZ1, TRIB2, GOLGA1, TRAPPC12, EYA4, C2CD3, BTNL8, M6PR, HMGCR, CHGA, E2F6, ARSA, FABP5, H2AC6, SLC7A8,
MOCOS, GGH, CIB2, NUCB1, IMPA1, B3GNT1, NIPSNAP2, BBC3, STAT3, SREBF1, LDB1, LXN, SPAG11A, BPTF, ST3GAL5, MTERF1, CIT, MAF, TMEM121, CLMN, S100B, SLC25A23, PRKCD, GPM6A, DCLK1,
ITIH5, SLC46A3, STIMATE, ALDH9A1, EMC2, MYCBP2, TAX1BP1, NR4A2, RNF130, ZNF282, DACT1, MKLN1, PRKAG1, IFT88, KIAA0930, KDM5B, TSPAN4, DENND4B, OSTM1, KCTD2, NR4A1, PSPH, SH3BP4, ST13, DPY19L1,
C1orf216, RCBTB1, CDK5R1, LONP2, ZC3H13, RPS3, CD63, PRR7, SIDT2, EIF3B, MTMR8, HELZ, CLCN3, MOAP1, CARMIL1, IGF1R

Low expression (1286):
KATNBL1, DDX51, TRA2A, RABL3, ZCCHC4, YWHAH-AS1, MYOD1, CASR, ORC3, SCRN3, TYK2, ZSCAN31, SERPINB2, GON4L, FCHO1, GAL3ST1, HNRNPH1, DNAI4, CTNNA3, S100A12, NFATC2IP, RCE1, ERMAP, KIAA1661, MOS,
SIX2, ATP5IF1, OLA1, CEP43, OR2J2, CDC25C, SNX15, ANKMY1, CAMTA1, RSF1, CTAGE9, HNRNPA3, CZIB, KITLG, TTC9, ZNF571, MPHOSPH6, GNAI3, IRS4, FAT4, ITSN1, PLAA, RAD51AP1, CAMK1, PCNT,
ARHGAP33, PHF14, SNX29, IQCB1, BBS7, ZSCAN16, BEND5, NCAPH, ALOX5AP, PBLD, CWC25, AMPD3, NFYB, OSM, RFXAP, SRSF3, ZSCAN26, CDKL1, CDCA8, PSMB2, LGALS2, IRAK1, HSPA1L, DRAP1, ITGB1BP2,
MAP3K14, IFT25, CDH13, DNMT1, STX10, DIAPH2-AS1, VBP1, HMGN2, MYL6, AQP1, RFWD3, LSM6, ACE, PLEKHA2, GK2, RASA2, CACNG4, ZNF493, KIF1A, LRRC49, LRRC40, ZNF273, MMP12, NUSAP1, PAQR6,
USP1, LTBP3, IFNA21, ZNF528, RLN2, CLEC4E, HBZ, DDX46, MAD2L1, C3, PSMD14, FBXW12, TLR6, MEAK7, NALF1, SRSF10, COQ2, SMARCA4, MANEA, BEAN1, PGGT1B, SPEG, MACROH2A1, PARP2, MT1H,
LTB4R, PRKRA, LMNB2, ZNF556, PTMA, IFT56, TRMT5, KAT8, SERPINB7, RIGI, ORC6, PEX7, DEPDC1, OSBPL11, TIPIN, SON, SCML2, CAAP1, RAPSN, PEX3, TINAGL1, KIF20B, CHEK1, DCAF4, DNAJC9,
PDE1C, HMGB3P1, KIF14, ZNF141, TRPA1, AIMP1, CSDC2, NSD2, PRSS8, MGAT3, NPHP1, SAXO6, SMC4, GATM, RPGRIP1L, GPA33, TDRKH, ADGRL3, YWHAQ, SIGLEC15, HGFAC, UTP6, SYT1, BUB1B, HSD17B6,
PCNX1, SHH, PTGER2, PARPBP, MCM2, GPR88, PROP1, NPY4R, ZNF23, SCIN, SUMO1, EMSY, CMA1, FOXL2, ZNF518A, SLC4A7, GUSBP3, PCDH11Y, WEE1, FTSJ1, ATN1, PAOX, RECQL4, EZH2, ZNF81,
TCF3, NEK11, WDR33, RTN1, CNOT6, KCNK13, PPIH, NPY1R, ZNF816, PLLP, ZNF112, HNRNPH3, RAD51, SCN11A, LY6G6D, PIBF1, NFYA, MCUB, MDFI, MAGEA10, TRIM31, DBT, RBM4, OR7E19P, PRF1,
ZNF324, SPRR1B, MELK, MIS18A, CARHSP1, ZNF180, RAD54L, SLC2A4RG, CLIC2, EPS8L3, ZNF234, CEBPG, ELF5, LGALS9, CEP55, TIMP4, SPDL1, MAP2K1, TENM1, SRSF1, ANKRD36, INSIG2, INF2, CDC6, MIS18BP1,
PDZD2, SULT2A1, MYO7B, HSD11B1, CSE1L, CEACAM4, TUBG1, FEZF2, ELSPBP1, ZNF223, HMGB2, CBX5, DCK, RNF186, CYBB, CBFB, TBC1D30, ALMS1, EXOSC9, NKX2-8, APOBEC3A, DYSF, P4HTM, CYP2C18, CD40LG,
IFNA16, RAB23, FLRT3, SNRPA1, TBCE, HNRNPD, MAGEB3, TCEAL2, TAF1A, SYNCRIP, H2AX, SMG1, SERBP1, IFNA7, INHBE, CCL19, CTPS1, CA6, SNRPD1, LSM14A, CDC42, NET1, ABHD18, RFC5, EIF2B3,
CRISPLD2, CLCN4, PLK4, SERPINB3, KDM2A, BTBD8, MT1E, CMKLR2, PDE1A, KIAA0753, PRPF18, FBXO5, ANK1, MT1HL1, SACK1E, TACC3, CNOT8, TACR3, MICALL2, F5, TMEM40, TRMT112, SOX11, TEC, DNMT3L,
ID2B, FRS2, BCLAF1, PPP1R7, PSIP1, OIP5, TNFRSF12A, IL1RAPL1, SMA4, PRDX2, ZNF500, TFEC, TUBB, PPIP5K1, ACYP1, CLIP3, VSX1, SPINK1, H2BC14, NKX2-2, BRWD1, NR2E1, CDK5RAP3, OXTR, SSRP1,
HACD2, EZR, CDC20, DENND4A, PTENP1, PSG5, POPDC2, DNAJC17, ANAPC13, EPX, GADD45B, KMT5A, ZIM2, LMO4, DCHS2, SRBD1, INSL3, GDPD3, KIF11, KLK5, DOP1A, SLC6A20, MYO1C, SLC12A8, ZNF814,
MST1L, NPC1L1, HYMAI, SPAG5, LEPR, CHML, DLGAP5, RBM12B, FLNA, FUS, BLNK, CPT1A, UPB1, RSAD2, ZFP30, KRTAP2-4, ISG15, INPP5E, LAMB4, ARPC5L, DUX4L8, NXPE3, ZNF550, RFC4, HIGD1B,
LINC00260, A4GNT, WNT2, ZNF250, SUN2, PMCH, LINC00588, UBE2C, TRIM52, ZNF286A, IGFBP6, CA7, CCP110, TUBA4A, KCTD5, MAGOH, CYLC2, XPO6, GC, PPP4R2, ADGRG2, LSM14B, PRC1, TSBP1, STRN,
MAGOH2P, FKBP5, HESX1, CREBZF, RPA2, RFX7, FZD2, KLHL4, NAP1L3, DOLPP1, SORBS3, C4BPB, FADS2, STK4, RHCE, CTPS2, SUV39H2, ZNF281, PRIM2, HMGN1, RNASEH2A, ZBTB3, IFT74, MAGEB1, KCNK3,
RAP1B, ANP32B, OTULINL, PTPRN2, ACSM3, CALM2, GSDMB, ID3, PSORS1C1, HCG4, IL15, SPIB, CASC3, ATP8B4, WDR41, CAND2, MRTO4, SUB1, SMR3B, NSG2, CCNA1, ATXN8OS, LY6H, ZRSR2, LATS1,
PDCD1LG2, RAB8A, TNFAIP8, SCARA3, PDCL, DCPS, RAB27B, CCDC198, KCNJ3, RRM1, TUBA1C, ZNF614, INAVA, SARDH, PSMC1, ZNF695, SLC38A1, BCL10, SEPHS1, ACTR1B, NDC1, RUFY1, RAP1GAP2, TUBB4B, ENTPD3,
TUBA1B, CMKLR1, DIO1, GPR176, SPC25, DOP1B, MT1M, LRRC75B, SPAG4, PCDHGA8, TMEM156, RALGPS1, RRAGB, CDK1, RPH3A, KRT6A, SMC3, GYPB, RAP1A, PTHLH, RYR2, ITGB3BP, KERA, MT1F, CD1C,
TWSG1, CNN2, METTL5, SLBP, GRM4, RECK, CD80, ITGA1, PRKY, KIF22, CLCC1, CH25H, TPX2, SH2D4A, SV2C, TPTE, OR2H1, PKP3, S1PR1, CDKL3, NCAPG2, CR1, TESK1, LAIR1, KEAP1,
BUB1, TNFRSF1B, BRCC3, MT2A, PIM1, LASP1, PTBP2, TAS2R14, IFT52, H1-3, ZNF665, IL12A, POGLUT2, TMOD3, DOC2A, SLC18A2, JRKL, ACKR3, ATP5MC1, NKAPD1, SLCO1A2, CCNA2, ITGB6, LOC283683, PRKCI,
COL2A1, ADAMTS12, SMCHD1, PLAUR, SYT5, NCR1, USH2A, BRD3, RAP2C, CEP152, BMP2K, CNNM4, LALBA, KLF10, TUBA3D, EXO5, GPR39, DCAF15, ZNF117, KCNJ12, TRPC4, HCG4B, JUN, FLNB, MKNK2,
HNRNPR, ERH, TRIM8, IFT38, FHOD3, TOR1A, CCNO, LOC100506469, L1TD1, KLF5, ARHGEF16, YOD1, POSTN, HIVEP1, IRF3, CDKN2D, MINDY3, RACGAP1, PROX1, VPS37A, TIAM2, PPP1R9A, HMGB1, LOC730101, AGO4,
RTEL1, SERPINH1, TUBA3C, PFDN4, ABI2, KIF2C, IL20RA, NR5A1, GATA3, MAST2, RASA3, ZC3H12A, IFI44L, SPO11, CAPZA1, TNN, ANKRD40, SERPINB4, FAM76A, SH3GL2, HOXA11, H2AC8, NLGN4Y, ZNF747, FBXL12,
DGKE, ANKRD26, APOH, PAK3, UAP1, TGM1, OGG1, ADAM12, VRK1, LMO2, ITGBL1, TPRKB, NDC80, GZMK, NSUN7, FANCE, ZNF407, RAI2, ARHGAP22, GSPT1, PTPRB, PAK1, BARX1, SART3, HHEX,
SMU1, SLC22A2, ARHGAP6, EDAR, SRPX2, CEACAM8, PDE4C, ARHGAP11A, SMC2, WDHD1, IFNA8, B4GALT1, BCAS2, CDKN3, ARL6IP1, ZNF835, SIM1, SNAPC1, MAGI1, SERP1, NEIL3, LRRC42, PLA2G12A, CAMSAP1, ARL4D,
ZWINT, ZNF75D, HNRNPAB, ASF1B, KCNMB3, LOC100127886, ROR2, STK39, USP24, TAT, NLRP2, ZNF235, HJURP, WDR62, GSE1, SYNJ2, KIF18A, KLRF1, SLC35F5, PPBP, POLR2C, TDP1, GCM1, FRK, CEP290,
GUCY2F, WNT2B, NGFR, CLDN4, LGSN, TMPO, CFAP410, MGAT2, DCX, RAB33B, ELOVL5, MBNL2, CRIM1, MGAM, MTHFD2L, ACVRL1, BIN1, RPS2P45, DONSON, TUBGCP4, U2AF1, ABCC1, SSTR2, CDKN2C, MAT2A,
CXCL10, ID1, NRF1, ZNF468, CHRM3, KCNMB2, ANOS1, SLC9A7, AURKA, ENTPD7, CYB5B, TNNI3K, FRMPD4, F8, GNLY, ANO3, NINJ2, CCNB2, PSMA4, NDUFS8, MTCL2, DRC8, ZNF423, ARAP3, GPR183,
PHEX, CTNNA2, MSH4, FBXW7, PTH2R, MYRIP, PGAM1, ZNF280D, GYS2, TRIP10, SF3B1, SOX14, GIMAP6, GINS4, DUSP12, SF3B2, ARHGEF9, PADI2, MARCO, NT5C, CDO1, ZBTB6, LAMA5, FASLG, MADCAM1,
CD5, CEP135, ODAM, HTR1D, USP9Y, MSR1, TTC4, ELK4, HTR2C, SPRR3, H2AZ2, DYNLT1, APBA1, PHKG1, CAMK2G, MT1G, SUMO3, SF3A3, ZNF529, ARSJ, PRR5L, EPB42, POLA2, RFPL3S, GRK6,
PAPOLG, KLHL28, OLAH, CLEC4A, HMMR, PDE6G, PDE12, SCD5, MAP3K13, KIF4A, CYTIP, CYP39A1, PHACTR4, DAZL, GADD45A, AFAP1, THOC2, ADAM29, ATP10B, PLP2, POLD3, MAGEA8, BANK1, CCN4, KIF20A,
MTUS2, KPNB1, ATP8B1, CLCA4, PAX7, SIDT1, BMP4, FHL5, VIP, CASP8AP2, PTK6, SNRPF, SNAP91, CAPN5, MTMR9, PTPN11, DDAH1, DHFR, PIK3C2G, RIF1, ZNF467, STK17B, RBM22, PCGF3, OR7A10,
LAT2, SLCO1C1, ECT2, SRRM1, PAX4, SNX29P2, ABCC6, FMO5, AARSD1, ADAM5, YME1L1, LHX3, WDR45B, PNISR, SLC4A10, MYL4, KCTD14, HNRNPDL, SMAD3, C9orf40, CDH2, GABRP, ITK, PHKA2, RPA4,
PNN, PAQR5, DGCR8, CKS1B, ST6GALNAC5, ZWILCH, MAP3K8, AVPR2, SLC2A5, ZNF204P, RTN3, RBBP8, CRYZL1, SIX3, PGR, MS4A4A, TRIP13, IL22, ISOC1, RHBDF1, MAP2K7, KIF18B, COLEC12, COA1, SERPING1,
SLC2A1, ALPP, GSN-AS1, OPRPN, HNRNPU, BLZF1, MYOG, CBX1, CCDC93, MYOF, PDZRN4, NUP188, MZT2A, ETS2, COL14A1, PDE5A, IFNG, CDC27, PAF1, REV1, SLFN12, SRP9, BACH2, ATF7IP2, HLA-DRB4,
PDCD5, RARS1, PEF1, NEIL1, RNF32, ACYP2, ROGDI, OTOF, ESPL1, SHC3, ATF5, SYNPO, FSCN1, LOC441204, KCNA3, MRPS18C, JADE1, HTATSF1, LRP8, HK3, EBNA1BP2, ANXA1, KIF24, FAN1, NID2,
GNB1, PPP1R13L, MAPRE1, ANKRD1, DCAF17, DPT, GPR65, FAM13C, CCDC88C, GPN3, NR3C2, PTTG2, KRTAP4-7, RBM4B, BST1, SLC66A1, CACNA2D3, IFI44, ZFP69B, GNAT1, HOXD11, IGFBP1, GIPR, WTAP, CFHR4,
SGMS1, C5AR1, CDSN, SH3GLB1, SCN3A, KRT34, IL10, BTN2A3P, CRX, COL16A1, PCDHGA11, SEC14L5, KCNN4, ARHGAP19, SYCP1, TAOK1, CSN1S1, ZNF606, POLR2D, SLC14A1, BRAF, PARD6B, SETD6, ZNF804A, CHTOP,
SLC24A1, CPS1-IT1, PNLIPRP1, MED20, CHI3L1, TNFSF4, IL11, PLCH1, RARRES1, SLC30A4, SLCO1B1, CHM, MED18, TIMM10, DIRAS3, RASL11B, FLJ22184, HAPLN1, TMC5, PRPS2, ADH5, NCF1C, BFSP2, KRTAP1-1, XRCC3,
MTRF1L, ZNF165, AP3B2, CDHR5, SLC1A7, ALDH8A1, OR1A2, ULBP2, SLC39A9, ALOXE3, EIF5B, TLR7, APBB2, RBBP6, MMADHC, PIN4, CD28, HAVCR1, FANCC, NEUROD6, DLG3, EHD1, SSPN, NEMP1, TP53AIP1,
BSPRY, IL17A, RMI1, SP3, ANAPC10, NSUN6, ELAVL2, FCER1A, PDK2, NPY, MPO, CD160, DUOX2, RGCC, BUB3, RRM2, TNFRSF9, NFIC, KIAA0509, PRND, CYP4F11, TMEM100, MAGIX, GFOD3P, RFC2,
HNRNPM, PPP3CA, SCNN1G, DDX21, TBR1, ZC2HC1C, ADK, NEK2, CYRIA, KLHL26, FGF1, STAU1, AUNIP, CKAP5, TTBK2, GPRC5D, KISS1, EHF, EXOG, MAGEB4, ULBP1, SIPA1L1, SHB, FOXN2, RANBP3,
ST8SIA3, KIAA0319, NFATC3, ASF1A, P2RY6, RIC3, TNFSF10, CLEC7A, NTF3, NDUFAF5, HPD, TAF13, MFAP3, AOX1, MAPK9, ITPR3, CYP4A11, SCGB1D1, ITGA3, ZBTB16, SLCO4C1, MT4, FMO6P, ATP2B2, ATAD5,
FER1L4, HDGF, CTAGE1, SLC66A3, ADARB2, VTCN1, MPC2, IL3, WHR1, LOC100287387, DPM1, CYP4A22, GPX1, SMAD1, NUAK1, PARD6A, ZNF639, SLC34A2, CDY1, BIRC3, IFT22, SHANK2, HNRNPA3P1, KNL1, MT1X,
POU2AF1, SLC20A1, MAPK6, SRSF11, PHF10, GOLGA2P5, IER2, ADAM2, RWDD2B, OBSCN, LHCGR, CNTN5, HNRNPC, UTY, IL15RA, KPNA5, GAP43, TRMT44, CFAP70, CD177, STAG3L4, NUDT21, ZNF764, PDYN, CCL20,
MATN3, FLJ21369, PKP1, SNCAIP, LRRC8B, ACOT11, LGI1, ZNF107, KATNA1, FCF1, DACH1, HMGB3, PLEKHA8P1, TCHH, HAT1, SPAM1, CX3CR1, SIKE1, PDE10A, ZNF44, SPN, MAP4K4, SMAD6, EBF2, EMILIN1,
CCDC15, SERPINB8, PCLAF, PSMB1, RANBP6, B3GALNT1, OPRD1, CENPI, OR7E14P, EREG, FCGRT, RNF138, GPR50, ABCE1, GRM2, NEB, ASH1L, CDCA3, MALT1, ASPM, SH2D3A, CDC14A, TMEM123, ZNF41, TOP2A,
ZNF432, MXD1, DESI2, CERNA1, DNAI7, MYLK3, ADCY7, EIF4E, ARPC2, AKTIP, HEPH, SYK, CDH16, ATP9B, ZNF334, PSMA3, NOL10, XK, ERAP2, PRKG1, DUT, PACC1, KIFC1, CNTLN, FAM168B,
IKZF5, MAP3K5, LILRA1, USP7, FN3KRP, FAM224A, SPA17, PGK2, IAPP, MPP3, PPFIBP1
